Organism: Homo sapiens
Source: Harmonizome dataset HuBMAP ASCT+B Augmented with RNA-seq Coexpression
Set type: cell type
Association: gene-cell type associations from curated genetic association studies
Measurement: association by various assays and literature curation

Genes (10):
- C1QC (complement C1q C chain)
- VSIG4 (V-set and immunoglobulin domain containing 4)
- MPEG1 (macrophage expressed 1)
- C1QB (complement C1q B chain)
- CD163 (CD163 molecule)
- FOLR2 (folate receptor beta)
- C1QA (complement C1q A chain)
- F13A1 (coagulation factor XIII A chain)
- MRC1 (mannose receptor C-type 1)
- MS4A4A (membrane spanning 4-domains A4A)

Gene list: Brain_CT2_Mgl 12
